Gene list: RPS6KA3
Organism: Homo sapiens
Source: Harmonizome dataset KEA Substrates of Kinases
Set type: kinase
Association: substrate-kinase associations from low-throughput or high-throughput phosphoproteomics data
Measurement: association by data aggregation
ribosomal protein S6 kinase, 90kDa, polypeptide 3. This gene encodes a member of the RSK (ribosomal S6 kinase) family of serine/threonine kinases. This kinase contains 2 non-identical kinase catalytic domains and phosphorylates various substrates, including members of the mitogen-activated kinase (MAPK) signalling pathway. The activity of this protein has been implicated in controlling cell growth and differentiation. Mutations in this gene have been associated with Coffin-Lowry syndrome (CLS). [provided by RefSeq, Jul 2008] (NCBI Entrez Gene Database, 6197)
Link: http://www.ncbi.nlm.nih.gov/gene/6197

Genes (358):
SMAD2, RBM15, PHKA1, ITGA4, CDK1, TINF2, PRKD2, HMGN1, TRA2B, DAPK1, MATR3, ADD3, VASP, KIF2C, TPX2, PLEKHA6, CIT, MEF2C, ARFGEF2, PPIG, STAT3, IRS2, HSPB1, EPN2, SASH1,
ATP2A2, PDS5B, WIPF1, EVL, ABCA1, MAP1A, CCND1, RBM7, CYP2F1, MBP, CARHSP1, LMNA, YWHAB, PDE4B, ABCB1, HTR2C, SRC, THRA, SRSF10, ZFP36, SMAD3, RAP1B, SEC24B, TBC1D4, IRF2BPL,
PUM2, PPP3CA, S1PR1, PFKM, PRKD1, LRBA, WWC1, LASP1, SRRM2, GRIN1, FBP1, DLG4, PRKCQ, EXOSC2, VIM, GRIK2, PSMA5, CDK16, EIF2B5, SF1, IFNAR2, PKP4, ETV1, CDKN1B, UBN1,
CNP, PLIN1, TSC2, EXOC2, STK11, H1-3, ZBTB21, GABRB1, PDC, BAD, SYN1, SDC2, PNN, SCN4A, ADD1, PKLR, GABRG2, NCF1, ADAM17, LMO7, RICTOR, KIF1C, NFATC2, BPTF, CDKN1A,
ARHGEF2, H3-4, CLN3, MET, ESR1, KIF23, SKIC2, BSN, CPEB1, PPP1R8, PRP4K, PRKAR1B, HLA-A, TRRAP, GSK3A, KCNK3, HAND1, ABLIM1, TCF20, UBA1, GRIN2D, PTPN7, TJP2, GABRB2, MAP3K3,
MAPT, PAK2, ATN1, SRCIN1, PRKAB1, HUWE1, RRAD, STMN1, CTR9, KLC2, MEF2D, RBL2, CAMK1D, IRS1, EPB41L1, ARHGAP12, AR, ZNF106, ACO1, RSF1, PRKAA1, PRKAR2B, BCAS1, PTGER4, MAP2K1,
GRIN2B, USP8, INCENP, FOXO1, GTF3C1, CIC, SMARCC2, DAB1, ARFGEF3, AHNAK, REL, H3C1, FNBP1, MAP1B, RAF1, ATXN7, PDE3B, CRYAA, NEDD4, DLGAP4, JPH3, TH, PAH, SORBS1, MARK1,
VTN, ATXN1, PFKFB2, CDC25C, RIMS2, MAPK3, CAMKK2, MAP3K8, PHKB, TAF2, PPP1R1A, CNOT12, PBRM1, NOS3, SRSF2, GPHN, SAP30, PDE1B, COBL, CASKIN1, BCLAF1, H3-3B, PPP1R14A, NES, DLGAP1,
PEA15, CDK5, GYS1, RRN3, HMGN2, YBX1, SLC9A1, PNISR, TRIM28, KCNH2, SNPH, OPRM1, BRD3, SCN2A, WT1, NFKBIA, PRDM2, RANBP3, SRF, CHEK1, EMSY, MAP4K1, YWHAH, ANK2, ACLY,
SPAG9, HSF1, ADRB2, EPB41L2, PCLO, DNAJC5, LATS1, H2BC3, AQP2, IFI16, SPTBN4, CLASRP, KRT18, SRSF7, FLNA, CAPN1, CAMK2G, SLC24A2, FOXO3, DMTN, CHRNG, GMFB, YTHDC1, CASP9, MAP1S,
TP53, SMARCC1, ITPRID2, TCAP, PTH2R, RAP1GAP, HDAC4, GATAD2A, NELFE, NHERF1, PPP1R3A, DCLK1, SPTBN1, WARS1, PTPN12, FOXO4, IL1A, SHANK2, DDX23, CTDP1, PRKAR2A, SYNRG, DLGAP2, ADRA1B, GSK3B,
TPH1, CACNA1C, E2F1, AANAT, NOS1, RIN1, CDK13, RPS6, LBR, PI4K2A, MOCOS, MAP2, HDAC7, HIRIP3, MDM2, NBN, EEF2K, FNBP4, CTNND2, NFATC4, LIPE, CRYBA2, ZC3HC1, AURKA, EBAG9,
FOS, EPB42, EIF2AK2, EIF5B, XPO1, MACF1, SASH3, ATF4, CDC25A, FOXL2, PLCB3, DCX, CHRND, CACNA1S, RYR1, TERT, DSP, EIF2S1, HES1, DYNC1I1, RPS6KA3, YWHAZ, TAL1, EIF4B, PLEC,
CFTR, CFL2, SSTR3, TRIP12, HNF4A, MYL9, KCNE1, LYAR, CDC23, TNNI3, MYLK, TOP2B, SRRM1, TMEM230, BRAF, RPS6KA1, ACIN1, VCPIP1, CDK12, RYR2, CD44, MTOR, LCP2, H2BC14, NOLC1,
MAP3K11, ITSN1, CREB1, PPP1R9B, CEBPB, NR4A1, ITPR1, THRAP3
